PD227214
Homo sapiens, Probes & Drugs

Targets (7):
- HTT (huntingtin): biochemical pActivity 5.1
- RAB9A (RAB9A, member RAS oncogene family): biochemical pActivity 6.1
- RORC (RAR related orphan receptor C): biochemical pActivity 4.82
- GALR3 (galanin receptor 3): cellular pActivity 5.64
- STAT3 (signal transducer and activator of transcription 3): cellular pActivity 5.18
- MAPT (microtubule associated protein tau): biochemical pActivity 4.6
- PHKA2 (phosphorylase kinase regulatory subunit alpha 2): biochemical pActivity 4.85
